# PMC9852698-mmc4.xlsx-Selected PERK IRE1 ATF6 ERAD-gene Symbol ATF6

Organism: Homo sapiens
Source: Enrichr library Rummagene transcription factors
Set type: gene sets mined from supplementary tables of open-access papers
Resource: https://rummagene.com/

Genes (176):
AARS1, ALG12, ANKZF1, ARF4, ARFGAP3, ASNS, ATF3, ATF4, ATF6, ATP2A2, ATXN3, AUP1, BAG6, BRSK2, CALR, CALR3, CANX, CARS1, CBX4, CDK2AP2, CEBPB, CEBPG, CLGN, CNNM2, CREB3,
CRELD2, DAPP1, DDIT3, DDIT4, DDOST, DERL1, DERL2, DERL3, DNAJB11, DNAJB12, DNAJB9, DNAJC10, DNAJC18, DNAJC3, ECPAS, EDEM1, EDEM2, EDEM3, EIF2AK3, EIF4EBP1, ERLEC1, ERO1B, ERP29, ERP44, EXOG,
FAF1, FAF2, FAM8A1, FBXO17, FBXO2, FBXO27, FBXO44, FBXO6, FICD, FKBP14, FKBP2, FKBP7, FOXRED2, GADD45A, GCC1, GET4, GMDS, GOLGA3, GOLGB1, HERPUD1, HMOX1, HSP90B1, HSP90B2P, HSPA13, HSPA5,
HYOU1, IBTK, KDELR3, LMAN1, LMO4, MAN1A1, MAN1B1, MANF, MBNL2, MIS12, MVD, NANS, NARS1, NDRG1, NFIL3, NFKB2, NUCB2, NUPR1, OS9, OSTC, PAWR, PDIA3, PDIA4, PDIA6, PDXK,
PER1, PIGA, PPIB, PPP1R15A, PRDM1, PRKN, RABAC1, RABEPK, RBM10, RCN3, RELB, RHBDD1, RHBDD2, RNF121, RNF185, RNF5, RPN1, RRBP1, SDF2L1, SEC11C, SEC23B, SEC24D, SEC31A, SEC61A1, SEC61B,
SEC63, SEL1L, SELENOS, SGTA, SGTB, SHMT2, SLC1A4, SLC26A6, SLC2A6, SLC39A14, SLC3A2, SMARCB1, SNAI2, SSR1, SSR3, STOX2, STT3A, STT3B, STUB1, SURF4, SYVN1, TMEM129, TMEM50B, TMEM67, TMUB1,
TMUB2, TOR1A, TRIB3, TXNDC11, UBE2J1, UBE2J2, UBXN1, UBXN10, UBXN4, UBXN6, UBXN8, UFD1, UFM1, UGDH, UGGT1, UGGT2, USO1, USP25, VCP, VEGFA, WARS1, WFS1, XBP1, YARS1, YIF1A,
ZMYND19

Study: PMC9852698
